Organism: Sus scrofa
Source: Gene Ontology annotations
Aspect: biological process
Evidence codes: IEA electronic annotation

Genes annotated directly (2):
- STK3 (serine/threonine kinase 3): involved in, IEA
- LATS2 (large tumor suppressor kinase 2): involved in, IEA

GO term: negative regulation of cell growth involved in contact inhibition
The negative regulation of cell growth in response to increased cell density.
Identifier: GO:0060243
Parent terms: is a negative regulation of cell growth; part of contact inhibition
